Disease: retinitis pigmentosa 101
Species: Rattus norvegicus
Database: Rat Genome Database disease ontology annotations
Description: A retinitis pigmentosa charaterized by macular edema, mild intraretinal pigment migration, and eventual widespread retinal atrophy that has material basis in compound heterozygous or homozygous mutation in the CLN3 gene on chromosome 16p12.
Identifier: DOID:0061299
Synonyms: RP101
Parent terms: is a autosomal recessive disease; is a retinitis pigmentosa
Evidence codes: ISO sequence orthology

Genes annotated directly (1):
- Cln3 (CLN3 lysosomal/endosomal transmembrane protein, battenin): ISO from OMIM; ISO from ClinVar PMID:17576681
